# membrane coat

Organism: Candida dubliniensis CD36
Source: Gene Ontology annotations
Aspect: cellular component
Evidence codes: IEA electronic annotation

Any of several different proteinaceous coats that can associate with membranes. Membrane coats include those formed by clathrin plus an adaptor complex, the COPI and COPII complexes, and possibly others. They are found associated with membranes on many vesicles as well as other membrane features such as pits and perhaps tubules.

Genes annotated directly: part of, IEA (12):
- APL2 (Apl2p)
- APL4 (Apl4p)
- APL5 (Apl5p)
- APS3 (Aps3p)
- CD36_07070 (uncharacterized protein)
- CD36_11080 (uncharacterized protein)
- CD36_13020 (uncharacterized protein)
- CD36_43370 (uncharacterized protein)
- CD36_81600 (coatomer subunit alpha)
- SEC21 (coatomer subunit gamma)
- SEC26 (coatomer subunit beta)
- SEC27 (coatomer subunit beta')

Further genes annotated to more specific terms (7):
APM1 APM4 CD36_60370 CD36_71500 CD36_82060 CHC1 CLC1

Identifier: GO:0030117
Parent terms: is a membrane protein complex; part of cytoplasm; part of coated membrane
Child terms with annotated genes: clathrin coat (5); AP-type membrane coat adaptor complex (3); vesicle coat (4)
